DAG1
Homo sapiens, miEAA, miRTarBase mature

microRNAs (8):
hsa-miR-1229-3p, hsa-miR-142-3p, hsa-miR-155-5p, hsa-miR-18a-3p, hsa-miR-222-3p, hsa-miR-29a-3p, hsa-miR-30a-5p, hsa-miR-423-5p
